negative regulation of stress-activated protein kinase signaling cascade (GO:0070303)
Mus musculus, miEAA, GO Annotations indirect mature

microRNAs (7):
mmu-miR-1195, mmu-miR-3082-5p, mmu-miR-5135, mmu-miR-139-5p, mmu-miR-1199-5p, mmu-miR-1896, mmu-miR-3089-5p
